# negative regulation of enteroendocrine cell differentiation

Organism: Macaca mulatta
Source: Gene Ontology annotations
Aspect: biological process
Evidence codes: IEA electronic annotation

Any process that stops, prevents or reduces the frequency, rate or extent of enteroendocrine cell differentiation.

Genes annotated directly (1):
- ZNF800 (zinc finger protein 800): involved in, IEA

Identifier: GO:7770019
Parent terms: is a negative regulation of epithelial cell differentiation
Regulates: negatively regulates enteroendocrine cell differentiation
